Gene list: foxl1
Organism: Homo sapiens
Source: Harmonizome dataset GeneRIF Biological Term Annotations
Set type: biological term
Association: gene-biological term associations from literature-supported statements describing functions of genes
Measurement: association by literature curation
forkhead box L1. This gene encodes a member of the forkhead/winged helix-box (FOX) family of transcription factors. FOX transcription factors are characterized by a distinct DNA-binding forkhead domain and play critical roles in the regulation of multiple processes including metabolism, cell proliferation and gene expression during ontogenesis. [provided by RefSeq, Nov 2012] (NCBI Entrez Gene Database, 2300)

Genes (5):
CD24, CREB3L1, CREB3L2, FOXL1, FUS
